GPI anchor phospholipase D activity
Canis lupus familiaris, Gene Ontology annotations

Catalysis of the reaction: glycoprotein phosphatidylinositol + H2O = phosphatidate + glycoprotein inositol, by cleavage of the second phosphodiester bond between the phosphate and phospholipid.

Identifier: GO:0004621
Synonyms: glycoprotein-phosphatidylinositol phosphatidohydrolase activity; glycosylphosphatidyl inositol-anchor protein phospholipase D activity; GPI-PLD activity
Parent terms: is a D-type glycerophospholipase activity
Aspect: molecular function
Evidence codes: IBA biological aspect of ancestor; IEA electronic annotation

Genes annotated directly (1):
- GPLD1 (glycosylphosphatidylinositol specific phospholipase D1): enables, IEA; IBA
